Organism: Xenopus tropicalis
Source: Gene Ontology annotations
Aspect: cellular component
Evidence codes: IBA biological aspect of ancestor; IEA electronic annotation; ISS sequence or structural similarity

Genes annotated directly (2):
- ush1c (USH1 protein network component harmonin): located in, IEA
- vcl (vinculin): located in, ISS

Genes annotated directly: is active in, IBA (4):
- myo1a (myosin IA)
- slc2a2 (solute carrier family 2 member 2)
- slc34a2 (solute carrier family 34 member 2)
- slc34a3 (solute carrier family 34 (type II sodium/phosphate cotransporter), member 3)

Further genes annotated to more specific terms (8):
slc75a1, LOC100492667, slc9a3, slc6a19, slc20a2, plb1, gna13, cybrd1

GO term: brush border
The dense covering of microvilli on the apical surface of an epithelial cell in tissues such as the intestine, kidney, and choroid plexus; the microvilli aid absorption by increasing the surface area of the cell.
Identifier: GO:0005903
Parent terms: is a cluster of actin-based cell projections; part of apical part of cell
Child terms with annotated genes: brush border membrane (8)
